# Restrictive dermopathy

Organism: Homo sapiens
Source: Orphanet rare diseases and associated genes

A congenital genodermatosis with skin/mucosae involvement, characterized by very tight and thin skin with erosions and scaling, associated to a typical facial dysmorphism, arthrogryposis multiplex, fetal akinesia or hypokinesia deformation sequence (FADS) and pulmonary hypoplasia without neurological abnormalities.

Associated genes (2):
- LMNA (lamin A/C): disease-causing germline mutation(s), PMID:18470519 PMID:19020898
- ZMPSTE24 (zinc metallopeptidase STE24): disease-causing germline mutation(s), PMID:18470519 PMID:19020898

Identifier: ORPHA:1662
Parent terms: is a Rare developmental defect with skin/mucosae involvement; is a Multiple congenital anomalies/dysmorphic syndrome-intellectual disability; is a Genetic multiple congenital anomalies/dysmorphic syndrome-intellectual disability; is a Laminopathy with premature aging
